Disease: Lattice Corneal Dystrophy Type 1
Species: Rattus norvegicus
Database: Rat Genome Database disease ontology annotations
Identifier: DOID:9008869
Synonyms: Biber-Haab-Dimmer Dystrophy; CDL1; Lattice Corneal Dystrophy Type I; LCD1
Parent terms: is a lattice corneal dystrophy
Evidence codes: ISO sequence orthology

Genes annotated directly (1):
- Tgfbi (transforming growth factor, beta induced): ISO from CTD; ISO from OMIM; ISO from ClinVar PMID:11923233
